Organism: Sus scrofa
Source: Gene Ontology annotations
Aspect: biological process
Evidence codes: IEA electronic annotation

Genes annotated directly (1):
- LOC100513868 (butyrophilin-like protein 1): involved in, IEA

GO term: extrathymic T cell selection
The process of T cell selection that occurs in extrathymic locations, often resulting T cells of distinct specificities from those selected in the thymus.
Identifier: GO:0045062
Synonyms: extrathymic T lymphocyte selection; extrathymic T-cell selection; extrathymic T-lymphocyte selection
Parent terms: is a T cell selection; part of extrathymic T cell differentiation
